Organism: Drosophila melanogaster
Source: FlyBase gene groups

Members (1):
- Rtca (RNA 3'-terminal phosphate cyclase)

Gene group: Rna-3'-phosphate cyclases (RNACYC)
Identifier: FBgg0000848
Parent terms: subgroup of Phosphoric ester ligases (PELIG)
